# COLLAGENASE CLOSTRIDIUM HISTOLYTICUM

Organism: Homo sapiens
Source: Enrichr library DGIdb Drug Targets 2024
Set type: protein targets of a drug or compound
Resource: https://dgidb.org/

Genes (24):
COL3A1, COL2A1, COL4A2, COL27A1, COL6A3, COL4A1, COL11A1, COL28A1, COL6A2, COL5A3, COL5A1, COL24A1, COL4A6, COL15A1, COL6A6, COL4A3, COL11A2, COL1A2, COL6A1, COL6A5, COL1A1, COL18A1, COL5A2, COL4A5
